SHOX (SHOX homeobox)
Homo sapiens, ChEA3 tissue library, circulatory

Content: genes co-expressed with the factor in samples of this tissue

Co-expressed genes (300):
TNFSF13B, GDPGP1, SLC13A5, KCNJ15, NCALD, RP11-217O12.1, GMFB, ATAD3C, NEUROD2, CXCL14, RPSAP48, RNF168, NPM1P40, BMPR1B, RP11-38O23.4, MSX1, PARD6B, FLVCR1, FOXP1, NDUFV3, GPM6A, RP11-44M6.3, CACNA1D, SSTR2, PTAFR,
PLEKHA3, FAM184B, BTBD7P1, ZNG1C, LRAT, PSG2, RAD54L2, NEUROD1, FBXL18, MARVELD2, SLC25A37, PRRG3, DNASE1, S1PR2, RIPOR2, MAFF, ZNF302, USP8, TPH1, GON4L, RP11-229P13.2, SCIN, ZC3H12D, ZC3H8, KIN,
ACSL6, CYP4F8, HEPACAM, ZNF26, UBE2W, ZNF121, LRRC69, FBXO48, ZNF397, PDE11A, ZNF556, RAB12, NANOG, CACNA1A, RP4-569D19.5, CD47, RP11-536P16.3, LILRA2, SHISAL2A, RFPL4AP3, RP11-812E19.9, SLC5A4P1, RP11-586D19.1, AC092580.2, SVOP,
ME2, SLITRK5, AC000111.5, FBXO27, RHD, RP11-252C24.2, CTD-3020H12.3, PRR20FP, RP11-1292F20.1, RP11-165D20.1, RP11-19P22.3, RP11-296L20.1, RP11-441G8.1, RP11-529I21.2, TSPY14P, TSPY25P, RASGEF1B, RP11-707M1.9, RP11-698E18.1, AC011155.1, GU182351.10, PCDHGA10, MTCO2P8, RRP15, MLLT3,
RASSF6, IDO2, EML6, SAG, DPPA4, ZNF419, TCEANC, SERPINA13P, RPS6KA6, ZNF713, RP11-12D5.4, HNRNPH3P1, C5AR2, KCNJ3, ZNF665, OR11L1, LAX1, RBM22P2, SRSF6, DBP, CEBPZOS, CATSPERG, FGF23, SPIB, UPB1,
OR4H6P, SPG7, EFNA5, ZNF396, AP003068.18, KLHL33, ZNF527, CADM1, CABP2, CD3G, RO60, YIPF4, METTL21A, CHST12, LAT, RPS6KA5, GRAMD4P3, FAM166AP9, GPR85, TMEM266, ADAM6, RP11-160K17.1, RP11-407N17.2, CD33, ZNF101,
KCNJ2, KIF6, FAM197Y1P, IGLV3-24, MRPL57P1, PHKG1P4, ELOCP11, ELOCP16, ZNF766, OR51A1P, AC016712.1, STAG2, KCNA7, GNRHR2, SLC24A4, ZNF835, PAX5, CNOT6L, WDR17, CDC20B, SRGAP3, ZNF430, IGHV3-47, P2RX7, ZNF383,
DCDC1, TCF23, CTD-2324A24.2, BCL2L15, AC010287.1, AC006022.4, HERC2P8, CA5A, MTND4P1, MOGAT3, PGBD4, PAQR8, TRDV2, SLC35E3, MIR9-1HG, ETFBKMT, RP11-813B8.1, NCMAP, FCAR, HERC2P5, BX072566.1, ADAP2, PTGES3L, SLITRK4, KRTAP10-9,
TBC1D7, MZB1, MORC2, SH2D3A, ZNF969P, B3GAT2, LILRB1, RP11-797H7.6, SPIRE2, CTC-281F24.3, AC156455.2, RP11-111M22.2, CTD-3093B17.2, FAM227A, LRRC74B, NPFFR1, PLA2G2D, GSDMA, APOBEC3A, GIPR, CA14, HCAR1, SOX11, NECTIN4-AS1, MTCO1P43,
RP3-406C18.1, BTBD9, TRAV28, CD226, PLXDC1, MACC1, CSF2RA, WIPF3, RP11-583F2.1, RP11-795A2.3, HNRNPDP2, TSPAN10, CTD-2521M24.4, AP006288.1, GU182351.6, WASF5P, RP11-646J21.7, CDH7, RP11-58E21.1, ZNG1E, TRBV18, CNNM2, FFAR4, HSPA4, PLCE1,
NEDD4L, FAM186A, RP11-762H8.2, MPLKIP, PHACTR1, TRIM13, FRRS1L, RP11-231P20.2, CD209, IGHD3-9, SALL1P1, RP11-386B1.1, SLC36A2, BCL11A, INAVA, CD84, AC009965.1, CYP3A5, EXPH5, RP3-425C14.7, RRN3P3, SFI1, CYP1A2, NEK5, WDR31,
IGLV7-46, TMEM213, ZNF674, CMB9-22P13.1, ENPP7P13, MARVELD3, RP11-1016B18.1, AC008984.5, WDR93, C3orf62, OR7E156P, TRMT112P4, KLRK1, NUGGC, HVCN1, PHB1P17, MYO15A, IGHV4-55, RP4-701O16.5, PPARA, CTRC, DISP2, CFAP92, KCNJ14, HHLA1
